Organism: Homo sapiens
Source: ChEA3 tissue library, cervix
Content: genes co-expressed with the factor in samples of this tissue

Co-expressed genes (300):
LHFPL6, NUDT11, WASF3, EHD3, PNMA6A, C19orf18, GJA1, UCHL1, MAGED1, ZNF606, ZNF879, ZNF711, ZFHX4, CRYM, ZNF730, SRPX, MSANTD3-TMEFF1, PCSK1N, FAM171A1, SEPTIN11, DZIP1, SGCB, LCA5, ZNF436, CNN3,
TCF7L1, ZNF853, FNDC4, TWSG1, PKIA, ADH5, MAGED4, SNCA, DKK3, ZSCAN23, PCDHGB5, SMIM17, MAGED4B, UBE2E3, SLIT2, MAGEE1, SMARCA1, TRAM1L1, JAM3, ANTXR2, CCDC184, FAM90A11, RAB9B, EVC2, SERP2,
SEPTIN2, ELOVL4, IL17D, PCDHGA7, PCDH20, KCTD17, ZC4H2, MGARP, ADD1, PJA1, TMEM150C, CYP39A1, PURG, CYYR1, RNF11, MACROH2A2, ZMYND11, LPAR1, TMX3, MIMS2, ZNF491, CCIN, PCDHGC3, CDH20, TMSB15A,
ZFP28, COL11A1, HS3ST3A1, SMAD9, SYT1, LLNLR-285B5.1, C12orf75, CCDC8, TRPC1, ALDH1A1, GSTA4, BMPR2, LRRC66, RASL11B, KLHL4, CH507-236L23.2, CH507-338C24.2, ZNF354C, TMEFF1, ZMYND12, EDNRA, SLC4A3, TDRP, TSPYL5, SLC26A10P,
ZNF502, SEC23A, SOX4, RET, NAP1L2, LRRTM1, KIF3C, LL0XNC01-116E7.1, NID1, ZNF214, NTM, FKBP1B, RIN2, RP11-974F13.1, GAS2, LRRTM3, PRKG2, GPRASP2, MLLT10P1, RADX, ZNF658B, PCDHGB3, MMP14, DKK1, MMP16,
MYOM2, APBB1, DYNC1I2, OSBPL8, PNMA8A, HAPLN4, PCDHB6, SCOC, PCDHGA11, ZNF25, H2BW2, LL0XNC01-240C2.1, CGGBP1, EFNB3, PDPN, CH17-472G23.1, MARCKSL1, AADAT, ZNF518B, MAP4K4, SFRP1, ESM1, TUBB3, SERINC1, CLDN11,
IL13RA2, FGF20, MAP10, CDH13, TMX4, CCNG2, KCTD8, PCDHGA4, CLIC4, NPTX2, NR0B1, CMTM3, DNAI3, HDHD2, HFM1, SH3BGRL2, CORO2B, MAP6, RAB23, RP11-404K5.2, GRIP1, RCBTB1, MRPL9P1, SGCG, RNF144A,
MYO1D, TPT1, TCAF1, RNF38, PCDHA11, CNTNAP3P1, MICU3, MAP9, AIDA, DCTD, HEBP2, ZNF134, EIF4A2P1, ETV1, SMIM43, MTCL3, ZNF625-ZNF20, TCEAL2, BBS7, HSD17B14, CSRNP3, MEX3C, TECTA, PRKAR2B, GPR176,
PLPP4, BNC2, EIF4EBP2, SRPX2, RND3, CTNNA3, MAGEH1, GSC, S1PR1, PCDHGC5, AMIGO2, TPST1, PCDHGB4, PDGFC, LRCH2, MOB1B, SCARB2, STMN1, ZNF849P, VAMP3, JCAD, TRIM9, SPIN1, PTPRA, PRDM8,
DPYSL4, ARMCX1, RNF146, SNX18, ELK3, GNG8, NAP1L3, ID4, TLE1, TENM4, PCDHGA2, UBE2Q2, CCNY, WWTR1, ADAM23, PCDHA2, PKIG, RP11-382A20.3, GPR161, RNF128, KCNC1, KATNAL1, PCDHGB7, ACVR1C, SEMA3C,
TMEM200A, FAM131B, MICU2, ZNF726, SMARCE1, TSPAN5, ATP5PBP5, EEA1, ZBTB38, TRIP12, KCNH8, IFT57, AC009237.11, C20orf96, PCDHA3, SNPH, IRS1, ZNF569, DSTN, CALD1, NOL4, EIF5A2, ZFP36L1, BEX4, RHOJ,
PRKAR1A, C1orf21, GPR150, SLC66A1LP, EPS8, MAPK10, NIPAL2, YWHAQ, PTPN13, TMEM184C, FEZ1, PTGFR, VTA1, FIG4, LAYN, SLC2A12, HDAC2, KIAA1755, ZNF658, CEP170, CTSO, COG6, GNAQ, AP3S1, SYT11

Transcription factor: ZNF287 (zinc finger protein 287)
